# Ncor2 (nuclear receptor co-repressor 2) (part 4 of 5)

Organism: Mus musculus
Source: TFLink, small- and large-scale evidence

Targets, continued:
Pck2, Pclaf, Pclo, Pcm1, Pcmt1, Pcmtd1, Pcmtd2, Pcna, Pcnp, Pcnt, Pcnx1, Pcnx2, Pcnx3, Pcnx4, Pcolce2, Pcp2, Pcp4, Pcp4l1, Pcsk1, Pcsk1n, Pcsk2, Pcsk4, Pcsk5, Pcsk6, Pcsk7,
Pcsk9, Pctp, Pcx, Pcyox1, Pcyox1l, Pcyt1a, Pcyt1b, Pcyt2, Pdap1, Pdc, Pdcd10, Pdcd11, Pdcd2, Pdcd2l, Pdcd4, Pdcd5, Pdcd6, Pdcd6ip, Pdcd7, Pdcl, Pdcl3, Pde10a, Pde12, Pde1a, Pde1b,
Pde2a, Pde3b, Pde4a, Pde4b, Pde4c, Pde4d, Pde4dip, Pde5a, Pde6d, Pde7a, Pde7b, Pde8a, Pde8b, Pde9a, Pdf, Pdgfa, Pdgfb, Pdgfc, Pdgfd, Pdgfra, Pdgfrl, Pdha1, Pdhb, Pdhx, Pdia3,
Pdia4, Pdia5, Pdia6, Pdik1l, Pdk1, Pdk2, Pdk3, Pdk4, Pdlim1, Pdlim2, Pdlim5, Pdlim7, Pdp1, Pdp2, Pdpk1, Pdpn, Pdpr, Pdrg1, Pds5a, Pds5b, Pdss1, Pdss2, Pdxdc1, Pdxk, Pdxp,
Pdzd11, Pdzd2, Pdzd4, Pdzd7, Pdzd8, Pdzd9, Pdzk1, Pdzk1ip1, Pdzrn3, Pdzrn4, Pea15a, Peak1, Pebp1, Pecam1, Pecr, Peds1, Pef1, Peg10, Peg12, Peg3, Peli1, Peli2, Peli3, Pelo, Pelp1,
Pemt, Penk, Pepd, Pepf, Per1, Per2, Per3, Perp, Pes1, Pet100, Pet117, Pex1, Pex10, Pex11a, Pex11b, Pex11g, Pex12, Pex13, Pex14, Pex16, Pex19, Pex26, Pex3, Pex5, Pex5l,
Pex6, Pex7, Pf4, Pfas, Pfdn1, Pfdn2, Pfdn4, Pfdn5, Pfdn6, Pfkfb1, Pfkfb2, Pfkfb3, Pfkfb4, Pfkl, Pfkm, Pfkp, Pfn1, Pfn2, Pfn3, Pfn4, Pfpl, Pgam1, Pgam2, Pgam5, Pgap1,
Pgap2, Pgap3, Pgap4, Pgap6, Pgbd1, Pgbd5, Pgd, Pgghg, Pggt1b, Pgk1, Pgls, Pglyrp2, Pgm1, Pgm2, Pgm2l1, Pgm3, Pgp, Pgpep1, Pgpep1l, Pgrmc1, Pgrmc2, Pgs1, Phactr1, Phactr2, Phactr3,
Phactr4, Phax, Phb1, Phb2, Phc2, Phc3, Pheta1, Pheta2, Phf1, Phf10, Phf11, Phf11b, Phf12, Phf13, Phf14, Phf19, Phf2, Phf20, Phf20l1, Phf21a, Phf21b, Phf23, Phf24, Phf3, Phf5a,
Phf6, Phf7, Phf8, Phgdh, Phip, Phka1, Phka2, Phkb, Phkg1, Phkg2, Phlda1, Phlda3, Phldb1, Phldb2, Phldb3, Phlpp1, Phlpp2, Phospho1, Phospho2, Phox2b, Phpt1, Phrf1, Phtf1, Phtf2, Phxr2,
Phxr4, Phyh, Phyhd1, Phyhip, Phyhipl, Phykpl, Pi15, Pi16, Pi4k2a, Pi4k2b, Pi4ka, Pi4kb, Pianp, Pias1, Pias2, Pias3, Pias4, Picalm, Pick1, Pid1, Pidd1, Pierce2, Piezo1, Piezo2, Pif1,
Piga, Pigb, Pigc, Pigf, Pigg, Pigh, Pigk, Pigl, Pigm, Pign, Pigo, Pigp, Pigq, Pigr, Pigs, Pigt, Pigu, Pigv, Pigw, Pigx, Pigyl, Pigz, Pih1d1, Pih1d2, Pik3ap1,
Pik3c2a, Pik3c2b, Pik3c2g, Pik3c3, Pik3ca, Pik3cb, Pik3cd, Pik3cg, Pik3ip1, Pik3r1, Pik3r2, Pik3r3, Pik3r4, Pik3r5, Pik3r6, Pikfyve, Pilra, Pilrb1, Pilrb2, Pim2, Pim3, Pimreg, Pin1, Pin4, Pink1,
Pinlyp, Pinx1, Pip4k2a, Pip4k2b, Pip4k2c, Pip4p1, Pip4p2, Pip5k1a, Pip5k1b, Pip5k1c, Pip5kl1, Pipox, Pir, Pisd, Pithd1, Pitpna, Pitpnb, Pitpnc1, Pitpnm1, Pitpnm2, Pitpnm3, Pitrm1, Pitx2, Pitx3, Piwil4,
Pja1, Pja2, Pjvk, Pkd1, Pkd1l1, Pkd1l2, Pkd2, Pkd2l2, Pkdcc, Pkhd1, Pkia, Pkib, Pkig, Pklr, Pkm, Pkmyt1, Pkn1, Pkn2, Pkn3, Pknox1, Pknox2, Pkp2, Pkp4, Pla1a, Pla2g12a,
Pla2g12b, Pla2g15, Pla2g2c, Pla2g4a, Pla2g4e, Pla2g4f, Pla2g5, Pla2g6, Pla2g7, Plaa, Plaat1, Plaat3, Plaat5, Plac1, Plac8l1, Plag1, Plagl1, Plagl2, Plat, Plau, Plbd2, Plcb1, Plcb2, Plcb3, Plcb4,
Plcd1, Plcd3, Plcd4, Plce1, Plcg1, Plcg2, Plch1, Plch2, Plcl1, Plcl2, Plcxd1, Plcxd2, Plcxd3, Pld1, Pld2, Pld3, Pld4, Pld6, Plec, Plek, Plek2, Plekha1, Plekha2, Plekha3, Plekha4,
Plekha5, Plekha6, Plekha7, Plekha8, Plekhb1, Plekhb2, Plekhf1, Plekhf2, Plekhg1, Plekhg2, Plekhg3, Plekhg5, Plekhg6, Plekhh1, Plekhh2, Plekhh3, Plekhj1, Plekhm1, Plekhm2, Plekhm3, Plekho1, Plekho2, Plg, Plgrkt, Plin2,
Plin3, Plin5, Plk1, Plk2, Plk3, Plk4, Plk5, Pllp, Plod1, Plod2, Plod3, Plpbp, Plpp1, Plpp2, Plpp3, Plpp4, Plpp5, Plpp6, Plpp7, Plppr1, Plppr2, Plppr3, Plppr4, Plppr5, Plrg1,
Pls1, Pls3, Plscr1, Plscr1l1, Plscr2, Plscr3, Plscr4, Plscr5, Pltp, Plxdc1, Plxdc2, Plxna1, Plxna2, Plxna3, Plxna4, Plxnb1, Plxnb2, Plxnc1, Plxnd1, Pm20d1, Pm20d2, Pmaip1, Pmepa1, Pmf1, Pml,
Pmm1, Pmm2, Pmp22, Pmpca, Pmpcb, Pms1, Pms2, Pmvk, Pnck, Pnisr, Pnkd, Pnkp, Pnliprp1, Pnma1, Pnma2, Pnma3, Pnma8a, Pnma8b, Pnn, Pno1, Pnoc, Pnp, Pnp2, Pnpla2, Pnpla3,
Pnpla6, Pnpla7, Pnpla8, Pnpo, Pnpt1, Pnrc1, Pnrc2, Poc1a, Poc1b, Poc5, Podn, Podxl, Podxl2, Pofut1, Pofut2, Pofut4, Pogk, Poglut1, Poglut2, Poglut3, Pogz, Pola1, Pola2, Polb, Pold1,
Pold2, Pold3, Pold4, Poldip2, Poldip3, Pole, Pole2, Pole3, Pole4, Polg, Polg2, Polh, Poli, Polk, Poll, Polm, Poln, Polq, Polr1a, Polr1b, Polr1c, Polr1d, Polr1e, Polr1f, Polr1g,
Polr1h, Polr1has, Polr2a, Polr2b, Polr2c, Polr2d, Polr2e, Polr2f, Polr2g, Polr2h, Polr2i, Polr2j, Polr2k, Polr2l, Polr2m, Polr3a, Polr3b, Polr3c, Polr3d, Polr3e, Polr3f, Polr3g, Polr3gl, Polr3h, Polr3k,
Polrmt, Pom121, Pom121l2, Pomgnt1, Pomgnt2, Pomk, Pomp, Pomt1, Pomt2, Pon1, Pon2, Pon3, Pop1, Pop4, Pop5, Pop7, Popdc1, Popdc2, Popdc3, Por, Porcn, Postn, Pot1a, Pot1b, Pou2af3,
Pou2f1, Pou2f2, Pou3f1, Pou3f2, Pou3f3, Pou3f4, Pou4f1, Pou4f2, Pou4f3, Pou6f1, Pou6f2, Ppa1, Ppa2, Ppan, Ppara, Ppard, Ppargc1a, Ppargc1b, Ppat, Ppcdc, Ppcs, Ppdpf, Ppef1, Ppef2, Ppfia1,
Ppfia2, Ppfia3, Ppfia4, Ppfibp1, Ppfibp2, Pphln1, Ppia, Ppib, Ppid, Ppie, Ppif, Ppig, Ppih, Ppil1, Ppil2, Ppil3, Ppil4, Ppil6, Ppip5k1, Ppip5k2, Ppl, Ppm1a, Ppm1b, Ppm1d, Ppm1e,
Ppm1f, Ppm1g, Ppm1h, Ppm1j, Ppm1k, Ppm1l, Ppm1m, Ppme1, Ppox, Ppp1ca, Ppp1cb, Ppp1cc, Ppp1r10, Ppp1r11, Ppp1r12a, Ppp1r12b, Ppp1r12c, Ppp1r13b, Ppp1r13l, Ppp1r14b, Ppp1r14c, Ppp1r15a, Ppp1r15b, Ppp1r16a, Ppp1r16b,
Ppp1r17, Ppp1r18, Ppp1r1a, Ppp1r1b, Ppp1r2, Ppp1r21, Ppp1r26, Ppp1r35, Ppp1r37, Ppp1r3b, Ppp1r3c, Ppp1r3d, Ppp1r3e, Ppp1r3f, Ppp1r42, Ppp1r7, Ppp1r8, Ppp1r9a, Ppp1r9b, Ppp2ca, Ppp2cb, Ppp2r1a, Ppp2r1b, Ppp2r2a, Ppp2r2b,
Ppp2r2c, Ppp2r2d, Ppp2r3a, Ppp2r3c, Ppp2r3d, Ppp2r5a, Ppp2r5b, Ppp2r5c, Ppp2r5d, Ppp2r5e, Ppp3ca, Ppp3cb, Ppp3cc, Ppp3r1, Ppp4c, Ppp4r1, Ppp4r2, Ppp4r3a, Ppp4r3b, Ppp4r4, Ppp5c, Ppp6c, Ppp6r1, Ppp6r3, Pprc1,
Ppt1, Ppt2, Pptc7, Ppwd1, Pqbp1, Pradc1, Praf2, Prag1, Pram1, Pramel12, Pramex1, Prc1, Prcc, Prcd, Prcp, Prdm1, Prdm10, Prdm11, Prdm15, Prdm16, Prdm2, Prdm4, Prdm5, Prdm6, Prdm8,
Prdm9, Prdx1, Prdx2, Prdx3, Prdx4, Prdx5, Prdx6, Preb, Prelid1, Prelid3a, Prelid3b, Prelp, Prep, Prepl, Prex1, Prex2, Prg4, Prickle1, Prickle2, Prickle3, Prickle4, Prim1, Prim2, Prima1, Primpol,
Prkaa1, Prkaa2, Prkab1, Prkab2, Prkaca, Prkacb, Prkag1, Prkag2, Prkar1a, Prkar1b, Prkar2a, Prkar2b, Prkca, Prkcb, Prkcd, Prkce, Prkcg, Prkch, Prkci, Prkcq, Prkcsh, Prkcz, Prkd1, Prkd2, Prkd3,
Prkdc, Prkg1, Prkg2, Prkn, Prkra, Prkrip1, Prkx, Prl2c3, Prl3c1, Prl7a2, Prl8a2, Prlhr, Prlr, Prmt2, Prmt3, Prmt5, Prmt6, Prmt7, Prmt8, Prmt9, Prn, Prnd, Prnp, Prob1, Proc,
Proca1, Prodh, Prodh2, Prok2, Prom1, Prom2, Prorp, Prorsd1, Pros1, Proser1, Proser2, Proser3, Prox1, Proz, Prpf18, Prpf19, Prpf3, Prpf31, Prpf38a, Prpf38b, Prpf39, Prpf4, Prpf40a, Prpf40b, Prpf4b,
Prpf6, Prpf8, Prps1, Prps1l3, Prps2, Prpsap1, Prpsap2, Prr11, Prr12, Prr13, Prr14, Prr14l, Prr15, Prr16, Prr18, Prr3, Prr36, Prr5, Prr7, Prrc1, Prrc2a, Prrc2b, Prrc2c, Prrg1, Prrg2,
Prrg3, Prrg4, Prrt1, Prrt1b, Prrt2, Prrt3, Prrt4, Prrx1, Prss12, Prss16, Prss23, Prss27, Prss32, Prss35, Prss36, Prss41, Prss45, Prss50, Prss8, Prtn3, Prune1, Prune2, Prx, Prxl2a, Prxl2b,
Prxl2c, Psap, Psat1, Psd, Psd2, Psd3, Psen1, Psen2, Psenen, Psg16, Psip1, Pskh1, Psma1, Psma2, Psma3, Psma4, Psma5, Psma6, Psma7, Psmb1, Psmb10, Psmb2, Psmb3, Psmb4, Psmb5,
Psmb6, Psmb7, Psmb8, Psmb9, Psmc1, Psmc2, Psmc3, Psmc3ip, Psmc4, Psmc5, Psmc6, Psmd1, Psmd10, Psmd11, Psmd12, Psmd13, Psmd14, Psmd2, Psmd3, Psmd4, Psmd5, Psmd6, Psmd7, Psmd8, Psmd9,
Psme1, Psme2, Psme3, Psme3ip1, Psme4, Psmf1, Psmg1, Psmg2, Psmg3, Psmg4, Pspc1, Psph, Psrc1, Pstk, Pstpip1, Pstpip2, Ptafr, Ptbp1, Ptbp2, Ptbp3, Ptcd1, Ptcd2, Ptcd3, Ptch1, Ptch2,
Ptchd1, Ptchd1as, Ptdss1, Ptdss2, Pten, Pter, Ptgds, Ptger1, Ptger2, Ptger3, Ptger4, Ptges, Ptges2, Ptges3, Ptges3l, Ptgfr, Ptgfrn, Ptgr2, Ptgr3, Ptgs1, Ptgs2, Pth1r, Ptk2, Ptk2b, Ptk7,
Ptma, Ptms, Ptn, Ptov1, Ptp4a1, Ptp4a2, Ptp4a3, Ptpa, Ptpdc1, Ptpn1, Ptpn11, Ptpn12, Ptpn13, Ptpn14, Ptpn18, Ptpn2, Ptpn21, Ptpn22, Ptpn23, Ptpn3, Ptpn4, Ptpn5, Ptpn6, Ptpn9, Ptpra,
Ptprc, Ptprcap, Ptprd, Ptpre, Ptprf, Ptprg, Ptprj, Ptprk, Ptprm, Ptprn, Ptprn2, Ptpro, Ptprq, Ptprr, Ptprs, Ptprt, Ptpru, Ptprz1, Ptrh1, Ptrh2, Ptrhd1, Pts, Pttg1, Pttg1ip, Ptx4,
Pudp, Puf60, Pum1, Pum2, Pum3, Pura, Purb, Purg, Pus1, Pus10, Pus3, Pus7, Pus7l, Pusl1, Pvalb, Pvr, Pwp1, Pwp2, Pwwp2a, Pwwp2b, Pwwp3a, Pwwp3b, Pxdc1, Pxdn, Pxk,
Pxmp2, Pxmp4, Pxn, Pxylp1, Pycard, Pycr1, Pycr2, Pycr3, Pygb, Pygl, Pygo1, Pygo2, Pym1, Pyroxd1, Pyroxd2, Pyurf, Pzp2, Qars1, Qdpr, Qki, Qng1, Qpctl, Qprt, Qrich1, Qrsl1,
Qser1, Qsox1, Qsox2, Qtgal, Qtman, Qtrt1, Qtrt2, R3hcc1, R3hcc1l, R3hdm1, R3hdm2, R3hdm4, R3hdml, Rab10, Rab11a, Rab11b, Rab11fip1, Rab11fip2, Rab11fip3, Rab11fip4, Rab11fip5, Rab12, Rab13, Rab14, Rab15,
Rab17, Rab18, Rab1a, Rab1b, Rab20, Rab21, Rab22a, Rab23, Rab24, Rab25, Rab26, Rab27a, Rab27b, Rab28, Rab29, Rab2a, Rab2b, Rab30, Rab31, Rab32, Rab33a, Rab33b, Rab34, Rab35, Rab36,
Rab37, Rab39a, Rab39b, Rab3a, Rab3b, Rab3c, Rab3d, Rab3gap1, Rab3gap2, Rab3il1, Rab3ip, Rab40b, Rab40c, Rab43, Rab4a, Rab4b, Rab5a, Rab5b, Rab5c, Rab5if, Rab6a, Rab6b, Rab7, Rab7b, Rab8a,
Rab8b, Rab9, Rab9b, Rabac1, Rabep1, Rabep2, Rabepk, Rabgap1, Rabgap1l, Rabgef1, Rabggta, Rabggtb, Rabif, Rabl2, Rabl3, Rabl6, Rac1, Rac2, Rac3, Racgap1, Rack1, Rad1, Rad17, Rad18, Rad21,
Rad21l, Rad23a, Rad23b, Rad50, Rad51, Rad51ap1, Rad51ap2, Rad51b, Rad51c, Rad51d, Rad52, Rad54b, Rad54l, Rad54l2, Rad9a, Rad9b, Radil, Rae1, Raet1e, Raf1, Rai1, Rai14, Rai2, Rala, Ralb,
Ralbp1, Ralgapa1, Ralgapa2, Ralgapb, Ralgds, Ralgps1, Ralgps2, Raly, Ralyl, Ramac, Ramacl, Ramp1, Ramp2, Ran, Ranbp1, Ranbp10, Ranbp17, Ranbp2, Ranbp3, Ranbp6, Ranbp9, Rangap1, Rap1a, Rap1b, Rap1gap,
Rap1gap2, Rap1gds1, Rap2a, Rap2b, Rap2c, Rapgef1, Rapgef2, Rapgef3, Rapgef4, Rapgef6, Rapgefl1, Raph1, Rapsn, Rara, Rarb, Rarg, Rarres1, Rarres2, Rars1, Rars2, Rasa1, Rasa2, Rasa3, Rasa4, Rasal1,
Rasal2, Rasd1, Rasd2, Rasef, Rasgef1a, Rasgef1b, Rasgef1c, Rasgrf1, Rasgrf2, Rasgrp1, Rasgrp2, Rasgrp3, Rasgrp4, Rasl10a, Rasl10b, Rasl11a, Rasl11b, Rasl2-9, Rassf1, Rassf10, Rassf2, Rassf3, Rassf5, Rassf6, Rassf7,
Rassf8, Raver1, Raver2, Rb1, Rb1cc1, Rbak, Rbbp4, Rbbp5, Rbbp6, Rbbp7, Rbbp8, Rbbp9, Rbck1, Rbfa, Rbfox1, Rbfox2, Rbfox3, Rbis, Rbks, Rbl1, Rbl2, Rbm10, Rbm11, Rbm12, Rbm12b1,
Rbm12b2, Rbm14, Rbm15, Rbm15b, Rbm17, Rbm18, Rbm19, Rbm20, Rbm22, Rbm24, Rbm25, Rbm26, Rbm27, Rbm28, Rbm3, Rbm33, Rbm34, Rbm38, Rbm39, Rbm4, Rbm41, Rbm42, Rbm43, Rbm44, Rbm45,
Rbm46, Rbm47, Rbm48, Rbm4b, Rbm5, Rbm6, Rbm7, Rbm8a, Rbms1, Rbms2, Rbms3, Rbmx, Rbmx2, Rbmxl1, Rbp1, Rbp4, Rbpj, Rbpjl, Rbpms, Rbpms2, Rbsn, Rbx1, Rc3h1, Rc3h2, Rcan1,
Rcan2, Rcan3, Rcbtb1, Rcbtb2, Rcc1, Rcc1l, Rcc2, Rccd1, Rce1, Rchy1, Rcl1, Rcn1, Rcn2, Rcor1, Rcor2, Rcor3, Rdh1, Rdh10, Rdh11, Rdh12, Rdh13, Rdh14, Rdh16, Rdh16f1, Rdh16f2,
Rdh5, Rdh7, Rdh9, Rdm1, Rdx, Rec114, Reck, Recql, Recql4, Recql5, Reep2, Reep3, Reep4, Reep5, Reep6, Rela, Relb, Relch, Rell1, Rell2, Reln, Relt, Rem2, Ren1, Repin1,
Reps1, Reps2, Rer1, Rere, Rerg, Resf1, Rest, Ret, Retreg1, Retreg2, Retreg3, Retsat, Rev1, Rev3l, Rex1bd, Rexo1, Rexo2, Rexo4, Rexo5, Rfc1, Rfc2, Rfc3, Rfc4, Rfc5, Rfesd,
Rffl, Rfk, Rflna, Rfng, Rft1, Rftn1, Rfwd3, Rfx1, Rfx2, Rfx3, Rfx4, Rfx5, Rfx7, Rfxank, Rfxap, Rgcc, Rgl1, Rgl2, Rgl3, Rgma, Rgmb, Rgn, Rgp1, Rgr, Rgs1,
Rgs10, Rgs12, Rgs13, Rgs14, Rgs16, Rgs17, Rgs18, Rgs19, Rgs2, Rgs20, Rgs21, Rgs22, Rgs3, Rgs4, Rgs6, Rgs7, Rgs7bp, Rgs8, Rgs9, Rgs9bp, Rgsl1, Rhbdd1, Rhbdd2, Rhbdd3, Rhbdf1,
Rhbdl1, Rhbdl2, Rhbdl3, Rhbg, Rhcg, Rhd, Rheb, Rhebl1, Rhno1, Rhoa, Rhob, Rhobtb1, Rhobtb2, Rhobtb3, Rhoc, Rhod, Rhof, Rhog, Rhoh, Rhoj, Rhoq, Rhot1, Rhot2, Rhou, Rhov,
Rhpn1, Rhpn2, Ribc1, Ribc2, Ric1, Ric3, Ric8a, Ric8b, Rictor, Rida, Rif1, Rigi, Riiad1, Rilp, Rilpl1, Rilpl2, Rimbp2, Rimbp3, Rimkla, Rimklb, Rims1, Rims2, Rims3, Rims4, Rin1,
Rin2, Rin3, Ring1, Rint1, Riok1, Riok2, Riok3, Riox1, Riox2, Ripk1, Ripk2, Ripk4, Ripor1, Ripor2, Ripply2, Ripply3, Rit1, Rit2, Rita1, Rlf, Rlim, Rln1, Rmc1, Rmdn1, Rmdn2,
Rmdn3, Rmi1, Rmi2, Rmnd1, Rmnd5a, Rmnd5b, Rmp64, Rnase10, Rnase4, Rnaseh1, Rnaseh2a, Rnaseh2b, Rnaseh2c, Rnasek, Rnasel, Rnd1, Rnd2, Rnd3, Rnf10, Rnf103, Rnf11, Rnf111, Rnf112, Rnf113a1, Rnf113a2,
Rnf114, Rnf115, Rnf121, Rnf122, Rnf123, Rnf126, Rnf128, Rnf13, Rnf130, Rnf135, Rnf138, Rnf138rt1, Rnf139, Rnf14, Rnf141, Rnf144a, Rnf144b, Rnf145, Rnf146, Rnf149, Rnf150, Rnf151, Rnf152, Rnf157, Rnf166,
Rnf167, Rnf168, Rnf169, Rnf170, Rnf181, Rnf182, Rnf185, Rnf186, Rnf187, Rnf19a, Rnf19b, Rnf2, Rnf20, Rnf207, Rnf208, Rnf213, Rnf214, Rnf215, Rnf216, Rnf217, Rnf220, Rnf227, Rnf24, Rnf25, Rnf26,
Rnf31, Rnf32, Rnf34, Rnf38, Rnf39, Rnf4, Rnf40, Rnf41, Rnf43, Rnf44, Rnf5, Rnf6, Rnf7, Rnf7l, Rnf8, Rnft1, Rnft2, Rngtt, Rnh1, Rnls, Rnmt, Rnpc3, Rnpep, Rnpepl1, Rnps1,
Ro60, Robo1, Robo2, Robo3, Rock1, Rock2, Rogdi, Rom1, Romo1, Ropn1l, Ror1, Ror2, Rora, Rorb, Rorc, Rp2, Rpa1, Rpa3, Rpain, Rpap1, Rpap2, Rpap3, Rpe, Rpf1, Rpf2,
Rpgr, Rpgrip1, Rpgrip1l, Rph3a, Rph3al, Rpia, Rpl10, Rpl10a, Rpl11, Rpl12, Rpl13, Rpl13a, Rpl14, Rpl15, Rpl17, Rpl18, Rpl18a, Rpl19, Rpl21, Rpl22, Rpl22l1, Rpl23, Rpl23a, Rpl24, Rpl26,
Rpl27, Rpl27a, Rpl28, Rpl29, Rpl3, Rpl30, Rpl31, Rpl32, Rpl34, Rpl35, Rpl35a, Rpl36, Rpl36a, Rpl37, Rpl37a, Rpl38, Rpl39, Rpl4, Rpl41, Rpl5, Rpl6, Rpl7, Rpl7a, Rpl7l1, Rpl8,
Rpl9, Rplp0, Rplp1, Rplp2, Rpn1, Rpn2, Rpp14, Rpp21, Rpp25, Rpp25l, Rpp30, Rpp38, Rpp40, Rprd1a, Rprd1b, Rprd2, Rprm, Rprml, Rps10, Rps11, Rps12, Rps13, Rps14, Rps15, Rps15a,
Rps16, Rps17, Rps18, Rps19, Rps19bp1, Rps2, Rps20, Rps21, Rps23, Rps23rg1, Rps24, Rps25, Rps26, Rps27, Rps27a, Rps27l, Rps28, Rps29, Rps3, Rps3a1, Rps4x, Rps5, Rps6, Rps6ka1, Rps6ka2,
Rps6ka3, Rps6ka4, Rps6ka5, Rps6ka6, Rps6kb1, Rps6kb2, Rps6kc1, Rps6kl1, Rps7, Rps8, Rps9, Rpsa, Rptor, Rpusd1, Rpusd2, Rpusd3, Rpusd4, Rrad, Rraga, Rragb, Rragc, Rragd, Rras, Rras2, Rrbp1,
Rreb1, Rrh, Rrm1, Rrm2, Rrm2b, Rrn3, Rrp1, Rrp12, Rrp15, Rrp1b, Rrp36, Rrp7a, Rrp8, Rrp9, Rrs1, Rsad1, Rsad2, Rsbn1, Rsbn1l, Rsf1, Rsl1, Rsl1d1, Rsl24d1, Rsph1, Rsph14,
Rsph3a, Rsph3b, Rsph4a, Rsph9, Rspo2, Rspo3, Rspry1, Rsrc1, Rsrc2, Rsrp1, Rsu1, Rtbdn, Rtca, Rtcb, Rtel1, Rtf1, Rtf2, Rtkn, Rtkn2, Rtl3, Rtl5, Rtl6, Rtl8b, Rtl8c, Rtl9,
Rtn1, Rtn2, Rtn3, Rtn4, Rtn4ip1, Rtn4r, Rtn4rl1, Rtn4rl2, Rtp3, Rtp4, Rtraf, Rttn, Rubcn, Rubcnl, Rufy1, Rufy2, Rufy3, Rufy4, Rundc1, Rundc3a, Rundc3b, Runx1t1, Runx2, Runx3, Rusc1,
Rusc2, Rusf1, Ruvbl1, Ruvbl2, Rwdd1, Rwdd2a, Rwdd2b, Rwdd3, Rwdd4a, Rxfp1, Rxfp3, Rxfp4, Rxra, Rxrb, Rxrg, Rxylt1, Rybp, Ryk, Ryr2, Ryr3, S100a1, S100a10, S100a11, S100a13, S100a16,
S100a2, S100a3, S100a4, S100a6, S100a8, S100pbp, S1pr1, S1pr2, S1pr5, Saa1, Saa4, Sac3d1, Sack1a, Sack1b, Sack1c, Sack1d, Sack1f, Sack1h, Sacm1l, Sacs, Sae1, Safb, Safb2, Sag, Sall2,
Sall3, Sall4, Samd1, Samd10, Samd11, Samd12, Samd13, Samd14, Samd15, Samd4, Samd5, Samd7, Samd8, Samd9l, Samhd1, Samm50, Samsn1, Samtor, Sanbr, Sap30, Sap30bp, Sap30l, Sapcd1, Sapcd2, Sar1a,
Sar1b, Saraf, Sardh, Sarm1, Sarnp, Sars1, Sars2, Sart1, Sart3, Sash1, Sash3, Sass6, Sat1, Sat2, Satb1, Satb2, Sav1, Saxo2, Saxo4, Saxo5, Saxo6, Saysd1, Sbds, Sbf1, Sbf2,
Sbk1, Sbk2, Sbno1, Sbno2, Sbspon, Sc5d, Scaf1, Scaf11, Scaf4, Scaf8, Scai, Scamp1, Scamp2, Scamp3, Scamp4, Scamp5, Scand1, Scap, Scara5, Scarb1, Scarb2, Scarf1, Sccpdh, Scd1, Scd2,
Scd4, Scel, Scfd1, Scfd2, Scg2, Scg3, Scg5, Scgb1a1, Scgb1c1, Scgb2a2, Scgb2b2, Schip1, Sclt1, Scly, Scmh1, Scml4, Scn1a, Scn1b, Scn2a, Scn2b, Scn3a, Scn3b, Scn4a, Scn4b, Scn5a,
Scn8a, Scnm1, Scnn1g, Sco1, Sco2, Scoc, Scp2, Scpep1, Scrib, Scrn1, Scrn2, Scrn3, Scrt1, Scrt2, Scube1, Scube2, Scube3, Scx, Scyl1, Scyl2, Scyl3, Sdad1, Sdc1, Sdc2, Sdc3,
Sdc4, Sdcbp, Sdccag8, Sde2, Sdf2, Sdf2l1, Sdf4, Sdha, Sdhaf2, Sdhaf3, Sdhaf4, Sdhb, Sdhc, Sdhd, Sdk1, Sdk2, Sdr16c5, Sdr39u1, Sdr42e1, Sdr9c7, Sds, Sdsl, Sebox, Sec11a, Sec11c,
Sec13, Sec14l1, Sec14l2, Sec14l4, Sec14l5, Sec16a, Sec16b, Sec22a, Sec22b, Sec22c, Sec23a, Sec23b, Sec23ip, Sec24a, Sec24b, Sec24c, Sec24d, Sec31a, Sec61a1, Sec61a2, Sec61b, Sec61g, Sec62, Sec63, Secisbp2,
Secisbp2l, Sectm1b, Seh1l, Sel1l, Sel1l3, Selenbp1, Selenbp2, Selenof, Selenoh, Selenoi, Selenok, Selenom, Selenon, Selenoo, Selenop, Selenos, Selenot, Selenow, Sell, Selp, Selplg, Sem1, Sema3a, Sema3b, Sema3c,
Sema3d, Sema3e, Sema3f, Sema3g, Sema4a, Sema4b, Sema4c, Sema4d, Sema4f, Sema4g, Sema5a, Sema5b, Sema6a, Sema6b, Sema6c, Sema6d, Sema7a, Senp1, Senp2, Senp3, Senp5, Senp6, Senp7, Senp8, Sephs1,
Sephs2, Sepsecs, Septin1, Septin10, Septin11, Septin2, Septin3, Septin4, Septin5, Septin6, Septin7, Septin8, Septin9, Serac1, Serbp1, Serf1, Serf2, Sergef, Serhl, Serinc1, Serinc2, Serinc3, Serinc4, Serinc5, Serp1,
Serp2, Serpina11, Serpina12, Serpina1b, Serpina1d, Serpina3f, Serpina3m, Serpina3n, Serpina5, Serpina6, Serpina7, Serpinb10, Serpinb12, Serpinb1a, Serpinb2, Serpinb3d, Serpinb5, Serpinb6a, Serpinb7, Serpinb8, Serpinb9, Serpinc1, Serpind1, Serpine1, Serpine2,
Serpine3, Serpinf1, Serpinf2, Serping1, Serpinh1, Serpini1, Sertad1, Sertad2, Sertad3, Sertad4, Sertm1, Sesn1, Sesn2, Sesn3, Sestd1, Set, Setbp1, Setd1a, Setd1b, Setd2, Setd3, Setd5, Setd6, Setd7, Setdb2,
Setmar, Setx, Sez6, Sez6l, Sez6l2, Sf1, Sf3a1, Sf3a2, Sf3a3, Sf3b1, Sf3b2, Sf3b3, Sf3b4, Sf3b6, Sfi1, Sfmbt1, Sfn, Sfpq, Sfr1, Sfrp1, Sfrp2, Sfrp4, Sfswap, Sft2d1, Sft2d2,
Sfxn1, Sfxn2, Sfxn3, Sfxn4, Sfxn5, Sgcd, Sgce, Sgcg, Sgcz, Sgf29, Sgip1, Sgk1, Sgk2, Sgk3, Sgms1, Sgms2, Sgo1, Sgo2, Sgpl1, Sgpp1, Sgpp2, Sgsh, Sgsm1, Sgsm2, Sgsm3,
Sgta, Sgtb, Sh2b1, Sh2b2, Sh2b3, Sh2d3c, Sh2d4a, Sh2d5, Sh2d6, Sh3bgrl, Sh3bgrl2, Sh3bgrl3, Sh3bp1, Sh3bp2, Sh3bp4, Sh3bp5, Sh3bp5l, Sh3d19, Sh3gl1, Sh3gl2, Sh3gl3, Sh3glb1, Sh3glb2, Sh3kbp1, Sh3pxd2a,
Sh3pxd2b, Sh3rf1, Sh3rf3, Sh3tc1, Sh3yl1, Shank1, Shank2, Shank3, Sharpin, Shb, Shc1, Shc2, Shc3, Shc4, Shcbp1, Shcbp1l, Shd, Shf, Shfl, Shisa2, Shisa3, Shisa4, Shisa5, Shisa6, Shisa7,
Shisa9, Shisal1, Shisal2a, Shkbp1, Shld1, Shld2, Shmt1, Shmt2, Shoc2, Shox2, Shpk, Shprh, Shq1, Shroom1, Shroom2, Shroom3, Shroom4, Siae, Siah1a, Siah1b, Siah2, Siah3, Sidt1, Sidt2, Sigmar1,
Sik1, Sik2, Sik3, Sike1, Sil1, Sim1, Sim2, Simc1, Sin3a, Sin3b, Sinhcaf, Sipa1, Sipa1l1, Sipa1l3, Sir2l1, Siral2, Sirpa, Sirpb1b, Sirt1, Sirt2, Sirt3, Sirt4, Sirt5, Sirt6, Sirt7,
Siva1, Six1, Six2, Six3, Six5, Ska1, Ska2, Ska3, Skap2, Ski, Skic2, Skic3, Skic8, Skida1, Skil, Skint2, Skor1, Skor2, Skp1, Skp2, Sla, Sla2, Slain1, Slain2, Slamf6,
Slamf8, Slamf9, Slbp, Slc10a1, Slc10a2, Slc10a3, Slc10a5, Slc10a6, Slc10a7, Slc11a1, Slc11a2, Slc12a2, Slc12a3, Slc12a4, Slc12a5, Slc12a6, Slc12a7, Slc12a8, Slc12a9, Slc13a1, Slc13a3, Slc13a4, Slc13a5, Slc14a1, Slc15a2,
Slc15a3, Slc15a4, Slc15a5, Slc16a1, Slc16a10, Slc16a11, Slc16a12, Slc16a13, Slc16a14, Slc16a2, Slc16a3, Slc16a5, Slc16a6, Slc16a9, Slc17a1, Slc17a2, Slc17a3, Slc17a5, Slc17a6, Slc17a7, Slc17a8, Slc17a9, Slc18a1, Slc18b1, Slc19a1,
Slc19a2, Slc19a3, Slc1a1, Slc1a2, Slc1a3, Slc1a4, Slc1a5, Slc1a6, Slc20a1, Slc20a2, Slc22a1, Slc22a12, Slc22a15, Slc22a17, Slc22a21, Slc22a23, Slc22a26, Slc22a4, Slc22a5, Slc22a7, Slc23a1, Slc23a2, Slc24a2, Slc24a3, Slc24a4,
Slc25a1, Slc25a10, Slc25a11, Slc25a12, Slc25a13, Slc25a14, Slc25a15, Slc25a16, Slc25a17, Slc25a18, Slc25a19, Slc25a2, Slc25a20, Slc25a21, Slc25a22, Slc25a23, Slc25a25, Slc25a26, Slc25a27, Slc25a28, Slc25a29, Slc25a3, Slc25a30, Slc25a32, Slc25a33,
Slc25a34, Slc25a35, Slc25a36, Slc25a38, Slc25a39, Slc25a4, Slc25a40, Slc25a42, Slc25a44, Slc25a45, Slc25a46, Slc25a47, Slc25a48, Slc25a5, Slc25a51, Slc25a53, Slc26a1, Slc26a11, Slc26a2, Slc26a3, Slc26a6, Slc26a7, Slc26a8, Slc26a9, Slc27a1,
Slc27a2, Slc27a3, Slc27a4, Slc27a5, Slc28a1, Slc28a2, Slc28a3, Slc29a1, Slc29a2, Slc29a3, Slc29a4, Slc2a1, Slc2a13, Slc2a2, Slc2a3, Slc2a4, Slc2a5, Slc2a6, Slc2a8, Slc2a9, Slc30a1, Slc30a10, Slc30a3, Slc30a4, Slc30a5,
Slc30a6, Slc30a7, Slc30a9, Slc31a1, Slc31a2, Slc32a1, Slc33a1, Slc33a2, Slc35a1, Slc35a2, Slc35a3, Slc35a4, Slc35a5, Slc35b1, Slc35b2, Slc35b3, Slc35b4, Slc35c1, Slc35d1, Slc35d2, Slc35d3, Slc35e1, Slc35e2, Slc35e3, Slc35e4,
Slc35f1, Slc35f2, Slc35f3, Slc35f4, Slc35f5, Slc35f6, Slc35g1, Slc35g2, Slc35g3, Slc35h1, Slc36a1, Slc36a2, Slc36a4, Slc37a1, Slc37a2, Slc37a3, Slc37a4, Slc38a1, Slc38a10, Slc38a12, Slc38a2, Slc38a3, Slc38a4, Slc38a6, Slc38a7,
Slc38a8, Slc38a9, Slc39a1, Slc39a10, Slc39a11, Slc39a12, Slc39a13, Slc39a14, Slc39a3, Slc39a4, Slc39a5, Slc39a6, Slc39a7, Slc39a8, Slc39a9, Slc3a1, Slc3a2, Slc40a1, Slc41a1, Slc41a2, Slc41a3, Slc43a1, Slc43a2, Slc43a3, Slc44a1,
Slc44a3, Slc44a5, Slc45a1, Slc45a3, Slc45a4, Slc46a1, Slc46a3, Slc47a1, Slc47a2, Slc48a1, Slc49a3, Slc49a4, Slc4a10, Slc4a11, Slc4a1ap, Slc4a2, Slc4a3, Slc4a4, Slc4a7, Slc4a8, Slc4a9, Slc50a1, Slc51b, Slc52a2, Slc52a3,
Slc5a3, Slc5a5, Slc5a6, Slc5a8, Slc60a1, Slc60a2a, Slc60a2b, Slc61a1, Slc66a1, Slc66a2, Slc66a3, Slc67a1, Slc67a2, Slc68a1, Slc68a2, Slc6a11, Slc6a12, Slc6a13, Slc6a15, Slc6a17, Slc6a19, Slc6a20b, Slc6a21, Slc6a4, Slc6a5,
Slc6a6, Slc6a8, Slc6a9, Slc71a2, Slc72a1, Slc75a1, Slc7a1, Slc7a10, Slc7a11, Slc7a14, Slc7a2, Slc7a4, Slc7a5, Slc7a6, Slc7a6os, Slc7a7, Slc7a8, Slc7a9, Slc8a2, Slc8a3, Slc8b1, Slc9a1, Slc9a2, Slc9a4, Slc9a5,
Slc9a6, Slc9a7, Slc9a8, Slc9a9, Slc9b2, Slc9d1, Slco1a1, Slco1a4, Slco1a5, Slco1a7, Slco1b2, Slco1c1, Slco2a1, Slco2b1, Slco3a1, Slco4a1, Slco4c1, Slco5a1, Slco6d1, Slf1, Slf2, Slfn2, Slfn8, Slfn9, Slirp,
Slit1, Slit2, Slit3, Slitrk1, Slitrk2, Slitrk3, Slitrk4, Slitrk5, Slk, Slmap, Sln, Slpi, Sltm, Slu7, Slx1b, Slx4, Slx4ip, Slx9, Smad1, Smad2, Smad3, Smad4, Smad5, Smad6, Smad7,
Smad9, Smagp, Smap1, Smap2, Smarca1, Smarca4, Smarca5, Smarcad1, Smarcal1, Smarcb1, Smarcc1, Smarcc2, Smarcd1, Smarcd2, Smarcd3, Smarce1, Smc1a, Smc1b, Smc2, Smc3, Smc4, Smc5, Smc6, Smchd1, Smco3,
Smcr8, Smdt1, Smg1, Smg5, Smg6, Smg7, Smg8, Smg9, Smim1, Smim10l1, Smim11, Smim12, Smim13, Smim14, Smim15, Smim17, Smim18, Smim19, Smim24, Smim26, Smim29, Smim3, Smim30, Smim33, Smim35,
Smim45, Smim5, Smim7, Smim8, Smlr1, Smn1, Smndc1, Smo, Smoc1, Smoc2, Smox, Smpd1, Smpd2, Smpd3, Smpd4, Smpd5, Smpdl3a, Smpdl3b, Smr2l, Sms, Smtn, Smtnl1, Smu1, Smurf1, Smurf2,
Smyd1, Smyd2, Smyd3, Smyd4, Smyd5, Snai1, Snai2, Snai3, Snap23, Snap25, Snap29, Snap47, Snap91, Snapc1, Snapc2, Snapc3, Snapc4, Snapc5, Snapin, Snca, Sncaip, Sncb, Snd1, Sned1, Snf8
